organelle fission (GO:0048285)
Saccharomyces cerevisiae, YeastEnrichr library GO Biological Process 2018

Set type: genes annotated to a Gene Ontology biological process

Genes (16):
DNM1 RPN11 CAF4 MDM36 NUM1 EBP2 TUB4 MGM1 PEX11 DBF2 SAR1 MDV1 VPS1 TUB3 FIS1 TUB1
